Organism: Rattus norvegicus
Source: Gene Ontology annotations
Aspect: biological process
Evidence codes: IMP mutant phenotype; ISO sequence orthology

Genes annotated directly (1):
- Gla (galactosidase, alpha): involved in, IMP PMID:34541380

Genes annotated directly: acts upstream of or within, ISO (6):
Nefm, Wnt7a, Cntn2, Kel, Nefl, Xk

GO term: regulation of axon diameter
Any process that modulates the rate, direction or extent of axon growth such that the correct diameter is attained and maintained.
Identifier: GO:0031133
Parent terms: is a regulation of cell projection size; is a regulation of axonogenesis
